Organism: Homo sapiens
Source: Harmonizome dataset GeneRIF Biological Term Annotations
Set type: biological term
Association: gene-biological term associations from literature-supported statements describing functions of genes
Measurement: association by literature curation

Genes (16):
PTGER3, HCRTR2, HCRTR1, SPEF1, PTGS1, PRKAA2, PRKAA1, MTDH, PLD6, MUL1, AURKA, POLDIP3, ID2, PTGS2, CLEC9A, MAVS

Set: aka
